microRNA set: Resolution of D-loop Structures through Holliday Junction Intermediates
Species: Homo sapiens
Database: miEAA, miRPathDB Reactome mature

microRNAs (7):
- hsa-miR-215-5p
- hsa-miR-493-3p
- hsa-miR-192-5p
- hsa-miR-3144-3p
- hsa-miR-550b-2-5p
- hsa-miR-99b-3p
- hsa-miR-193b-3p
